raffinose catabolic process
Saccharomyces cerevisiae S288C, Gene Ontology annotations

The chemical reactions and pathways resulting in the breakdown of raffinose, the trisaccharide beta-D-fructofuranosyl alpha-D-galactopyranosyl-(1->6)-alpha-D-glucopyranoside.

Identifier: GO:0034484
Synonyms: raffinose breakdown; raffinose catabolism; raffinose degradation
Parent terms: is a oligosaccharide catabolic process; is a raffinose metabolic process
Aspect: biological process
Evidence codes: IMP mutant phenotype

Genes annotated directly (1):
- SUC2 (beta-fructofuranosidase SUC2): involved in, IMP PMID:23339519
